ZNF365 (zinc finger protein 365)
Homo sapiens, ChEA3 tissue library, fibroblast

Content: genes co-expressed with the factor in samples of this tissue

Co-expressed genes (300):
RP11-566K19.5, AP002962.1, ZFP64P1, ARHGAP15, IL20, SLC22A25, PTPN7, GAPDHP23, RP11-536C10.3, CRYBA4, AL022067.1, FAM47E, RP11-346M5.1, RP11-288G3.4, PPP1R2B, LSM12, SPACA7, TOR1AIP2, DNAJC22, EEF1A1P26, IGFL4, SDCBPP2, HMGN2P17, IQCF3, EEF1A1P25,
DCUN1D1, RP11-553E24.1, MDH1B, CIROZ, CAPZA1, ACSM2A, GAPDHP67, TMEM154, RP11-484L7.2, LINC02898, LSM1, PGC, ZNF471, RP11-234B24.6, CCDC148, SLFN12L, TMEM41B, NLRP3, MZB1, GADL1, C6orf62, CTTN, PSMA5, FBXO15, CR848007.5,
C4BPB, CR769776.3, CFAP263, AC092570.3, RPL7P56, IYD, RP5-828K20.1, RP11-153M7.3, SAR1A, ZDHHC8BP, PRSS40A, AC156455.2, LILRA6, FMO5, CFAP69, RPL5P17, LDHAL6CP, CDC26, HTR3B, CFAP107, PACRGL, TRA2A, EPS15P1, RP11-453N18.1, SPATA6L,
SIDT1, PDE6A, PRDX3, RP11-278L15.6, EPPIN, RP11-543B16.1, HMGN1P12, RPL21P2, LDHAP1, RP11-754I20.3, RP11-289K10.1, RP11-9J18.1, LYL1, NGLY1, NPM1P42, TMPRSS13, GYG2P1, CGAS, RP11-309P22.1, FTLP5, NDUFV2P1, CHP2, DGKB, POTEC, CHORDC1,
NRBF2P5, TBL1XR1, FCRL5, TBC1D32, TRIM58, COPS4, DYNAP, FGGY, AKR1B15, TMEM263, TSPYL1, ARF6, CCDC169, CPHL1P, HTRA4, TRAPPC3L, NAA15, EYS, MDS2, RPL7P33, RP11-184I16.3, SLC50A1, TCF23, LILRB4, RPL21P8,
MARCKS, PON2, GAPDHP2, CYP46A1, RCOR3, RPS3P7, SERPINA10, CCNH, RP5-1000K24.2, POTEH, TULP4, SREK1, SLC24A2, OR4A14P, RPL21P129, SRPRB, EMC2, GAPDHP21, HTN1, DDX5, CHRM5, TAPBP, PGGT1B, SDR42E1, SGSM1,
OPN1SW, RP11-85G20.2, TMEM126A, PRR23C, FAM186A, ANXA2P1, GATB, PSMD12, AC006386.1, AC012005.1, RP11-74M13.4, CTA-242H14.1, PABPC1L2A, BLZF1, ASB4, TECRL, COPB1, TMEM105, AC067945.3, FAM91A3P, RAP2B, RP11-734J24.1, DMC1, MSMO1, SP140L,
BTNL8, NR1I3, GAPDHP20, SLC30A7, MMADHC, MAPK1IP1L, RP11-435F13.2, RPL3P12, BICC1, RP11-402K9.1, CHMP1B2P, RP11-445N18.3, RP11-9D8.1, RNF152, GOLGA6L7, OR9Q1, CREM, MOSPD2, RP1L1, SEC22B, RPL3P9, FTLP2, DEPDC4, CFAP97D1, ACTR3P2,
SLC39A9, TPT1P9, CH17-472G23.2, TESPA1, GAPDHP32, ATP10B, RP11-307A17.2, ADH4, FCGR2B, CIMIP5, XKR9, MYOM3, AL023806.1, DCBLD1, UTS2B, CR1, RPL32P28, GGT6, PTPDC1, CFAP91, SLC47A2, CLLU1, TRAPPC2, PAN3, AK9,
NPM1P34, SUCLA2P1, PNPO, ITGA2, PIP4K2A, IL15, LDHBP2, SLC14A2, AC008072.1, RP11-466F5.3, SFTPB, SLC39A11, SPDYE16, CTD-2244C20.1, RPL3P5, SULT1C5P, RPL5P8, CELA2A, RP11-378G13.2, RP11-73B8.1, NLRP12, RNF223, EEF1A1P2, LRP2BP, FKBP1C,
LIN7C, TIMM17A, PYROXD1, RPS10P5, CPN2, PDCL3P7, CHP1, NRIP3, COL28A1, RP11-100N21.1, EVA1C, C1orf56, RP11-255I10.1, NPFFR2, APOC1P1, CNEP1R1, LPO, RP11-432N13.2, TNR, RP11-500M8.7, CD44, GALNTL5, RP11-492D6.3, RPL32P33, CTCFL,
FAM124B, PPID, RDH16, MORF4L1, SLC15A2, RP11-113D6.10, NAV3, TMEM33, TAF9, AKR7L, LRRC8C, HRH4, EIF4E, ESR2, AC097374.2, CYB5R4, PDE4DIPP4, SMU1, RP11-749H20.3, IL12B, ALDH1A1, ITPR2, ADGRE2, FABP2, ZC3H11B
